# L-valine:2-oxoglutarate transaminase activity

Organism: Xenopus tropicalis
Source: Gene Ontology annotations
Aspect: molecular function
Evidence codes: IBA biological aspect of ancestor

Catalysis of the reaction: L-valine + 2-oxoglutarate = 3-methyl-2-oxobutanoate + L-glutamate.

Genes annotated directly (2):
- bcat1 (branched chain amino-acid transaminase 1, cytosolic): enables, IBA
- bcat2 (branched chain amino-acid transaminase 2, mitochondrial): enables, IBA

Identifier: GO:0052655
Synonyms: L-valine aminotransferase activity; L-valine-2-oxoglutarate transaminase activity
Parent terms: is a branched-chain-amino-acid:2-oxoglutarate transaminase activity
